Organism: Homo sapiens
Source: DisGeNET, curated associations
Class: Mental or Behavioral Dysfunction

Associated genes (5):
- ADORA2A (adenosine A2a receptor): score 0.31; CTD; 1 papers
- ADRA2A (adrenoceptor alpha 2A): score 0.30; CTD; 1 papers
- CCKBR (cholecystokinin B receptor): score 0.30; CTD; 1 papers
- COMT (catechol-O-methyltransferase): score 0.30; CTD; 0 papers
- INS (insulin): score 0.30; CTD; 1 papers

Disease: Panic Attacks
UMLS: C0086769
